Gene set: EFM192A BREAST TenPx37
Species: Homo sapiens
Database: Enrichr library CCLE Proteomics 2020
Set type: proteins with high abundance in a cell line or tissue by mass spectrometry
Resource: https://portals.broadinstitute.org/ccle

Genes (556):
KRT8, WIPF2, PGAP3, SHROOM3, MTDH, PDZD2, ABHD11, SURF2, NHERF2, LARP4B, PRPSAP1, CEP43, NOTCH2, FNBP1L, SCOC, PHAX, TPRN, DNAJC1, GRIPAP1, SUOX, SLC19A1, CALCOCO2, RAB11FIP4, RUSC1, HSPB1,
EMC8, GEMIN6, BCAS1, SH3BP5L, GPD1L, COG2, REEP5, MRNIP, LPP, TSNARE1, ATP2A1, DLGAP4, IAH1, NME2, CEP44, SYAP1, C6orf89, NUDT9, UBFD1, SNAP47, MISP, ZNF552, LNX2, ZNF653, PEBP1,
BCAS4, PAK1, MED1, ARSD, CCSER1, BOD1, HMGCR, MAPK8IP3, BLVRB, GOLGB1, S100A16, SCP2, CCDC186, ERBB2, ANXA6, CDS1, IFT172, ODAD2, IRF9, DHCR24, UTP23, C19orf53, TANC2, TBC1D10A, COPE,
EMC4, ZNF525, MACO1, HOXC10, MPHOSPH9, TMEM268, IGFBP4, HIPK1, ARFGAP2, RBIS, TMEM129, RTEL1, ZNF460, TIMM10, ZNF395, C1orf122, STX16, LMCD1, SSBP2, TGFB3, AZI2, SCIN, TSC22D3, DR1, SELENOS,
MB, PPA2, UBE2Z, CLTB, TM9SF2, PRDM8, CDC42SE1, ABRAXAS2, BLNK, DOP1B, EBAG9, RMC1, GLO1, APOD, SCAF11, FER1L4, COMT, MPC2, IGFBP5, ALG13, CARMIL1, IFT54, MZT2A, ITPKC, EDARADD,
PDE4DIP, CAMSAP3, ARHGEF38, MIA2, SEC16A, MSI1, WASF3, GORASP2, PPP1R10, FKBP2, CAPN2, ZNF704, LGALSL, CNOT4, ZFAND3, RILPL1, EDF1, PYCR3, VAPB, SQSTM1, STAU1, NUFIP2, ZNF808, ABL2, ENPP5,
STARD4, HOMER1, GAK, ARFGEF3, ASPSCR1, UPRT, RNF139, PYGO2, LRIF1, ZNF823, SCAF1, FOXA1, GPR107, ELAC2, HBP1, MRTFB, KMT2B, ATAD2B, TP53I11, LIN9, UBALD1, CRACR2B, BCOR, GAN, GOLGA5,
PKP4, GUK1, WASL, PSG5, MLPH, MBLAC1, ASH1L, C2orf76, CDK16, CEBPG, ATAD2, PFDN1, GFER, GNPNAT1, ZNF239, GEMIN8, RABIF, GRB7, UQCRB, C18orf32, TSKU, ZBTB7B, LIAT1, ABL1, ELOC,
CHMP2A, UBAP2L, UBE2M, TMF1, HDGF, NDUFAF6, CHMP5, SMUG1, PHLDB3, RAB3GAP1, PRRC2A, OTUD6B, CZIB, IFT20, GOLM1, KIAA0513, IBTK, EIF1, FAM193B, MKI67, DDR1, NANS, SLAIN2, PRADC1, DDX20,
LARP4, NSMCE2, SPATA33, DERL1, DYNC1I2, STAMBP, PITX2, ARHGEF7, ZFYVE19, TMEM238, MPP3, PRR12, VASN, RASEF, ZNF227, CUEDC1, MAGED2, COX6C, ALKBH5, ZNF74, DYRK1B, TOR1AIP2, SCAMP3, EIF4G1, PREX1,
ANKRD40, CASC3, FBRSL1, WDR20, STARD10, SQLE, ZNF383, ZNF367, PPP1R11, TNFRSF10C, SOX12, KIAA1191, PI4KA, MYH1, AUTS2, ENAH, COX19, ZKSCAN1, ZNG1B, CEACAM6, MUC5B, PPP1R37, KMO, CLEC3B, KMT2C,
TRIM3, PDXDC1, MNX1, EML6, UBQLN4, RAD23B, PRRC2B, PLA2G12A, ZHX1, NHSL2, LIN37, FKBP3, BLTP3B, HOXC13, THTPA, IRF2BP1, BTF3, NINL, CIC, DPCD, PEX11A, SMG7, PCBD2, RHPN2, NFX1,
ITGAM, TIAM1, NDUFB9, EIF4B, SH2D4A, RNF14, PPM1A, NAXD, AFF4, MCM9, TOMM20, CCRL2, RCCD1, ZNF827, TPD52L2, ERBB4, IRX2, ZNF217, STARD3, CAST, PNKP, TPD52L1, DTX3, SPATA2, MYH7B,
CPNE3, UPK2, HEATR6, PDLIM3, TTC1, MOCS3, FOLR1, FAM174A, PAWR, ZNF611, CTTN, NTAQ1, TMEM135, NCOR2, RPS6KB1, GPHN, E2F5, NQO1, CYB561, ABLIM2, CNOT2, SAR1B, STXBP4, KIAA0232, CTAGE1,
NEBL, COX6B1, AZGP1, HERPUD1, TACC2, PCGF2, COL9A2, FAM110C, CASP7, ERBB3, EMC10, EEF1D, MUC1, NOTCH1, MSL1, TBC1D17, XAGE2, KMT2D, PPT1, DNAJA2, SYNGR2, POLK, NUCB2, COA6, ZNF593,
TANK, APC, AKT1S1, CENPL, ARHGAP39, CD82, PRRC1, FAM193A, SMG8, SEC13, STUB1, LUC7L3, MTMR12, FAM91A1, TAB2, P2RY2, RHBDD1, YIPF4, OMA1, SELENOW, TOB1, ACBD3, GLUL, TRPS1, IFT22,
MAP9, HSD17B1, GAA, APRT, SECISBP2L, WWOX, FASN, OTUD1, BAIAP2, MSX1, PLCH1, YIPF1, GATA3, KAT7, SIX5, ZBTB10, MARCHF5, MYO9A, CAMSAP2, COA5, SETD7, DYNC1I1, ITFG1, TBC1D30, CAPS,
CLINT1, AGGF1, ELAPOR1, LASP1, RAB3IP, LRRFIP1, CHCHD6, ORMDL2, VCP, ZNF548, PIP4K2B, VEGFA, CDK12, CNOT12, NCOA3, URI1, BANK1, DSTN, ZNF845, IRX5, SECISBP2, MARCKS, SPINK1, PSCA, KMT5A,
PABIR1, PPP1R12B, ARL6IP4, PLEKHF2, AMMECR1L, TSTD1, EIF2AK1, ANKIB1, SLC9D1, ARHGAP35, PSG4, PMM2, PRDX4, PITX1, SHTN1, FOXP4, RPTN, MIEN1, SERF1A, MTUS1, EIF3J, HEPHL1, SOBP, ZNF816, SPAG9,
STRN4, OTUD4, TATDN1, RNF114, SELENBP1, CBX5, IRGQ, MAN1A1, UNC119B, DBI, KIAA0040, SENP7, PAGE2B, MOCS2, EEIG1, NOAZFP, ISCU, C6orf47, JMY, FMC1, DVL3, YBX2, SMN1, MZB1, CRACDL,
TPT1, ADIRF, MYZAP, MIA3, MIDEAS, TOM1L1, GBP5, VSIG2, KGD4, LRATD2, AVEN, UPF3A, USH2A, RAI1, SRA1, OS9, NAA38, SMG9, STAM2, CDC34, MAGI3, TTC39A, SLC60A2, TAF7, EPN3,
TMEM65, SERF2, GDF15, AFTPH, SMAP1, ZBTB18, ZNF566, TP53INP2, CAPNS1, NFE2, PROSER3, CRIP2, CCDC102B, CISD3, SRP19, SP1, ANKRD17, PDAP1, RPL19, PAK4, ZNF268, UBAP1, EOLA2, CORO1B, DYNLL2,
PCP4L1, HEBP2, PEX1, LRRC59, ZNF28, SIPA1L3
